# bone mineralization involved in bone maturation

Organism: Bos taurus
Source: Gene Ontology annotations
Aspect: biological process
Evidence codes: IBA biological aspect of ancestor; IEA electronic annotation

The deposition of hydroxyapatite, involved in the progression of the skeleton from its formation to its mature state.

Genes annotated directly (3):
- CCDC154 (coiled-coil domain containing 154): involved in, IBA
- IGF1 (insulin like growth factor 1): involved in, IEA
- PHOSPHO1 (phosphoethanolamine/phosphocholine phosphatase 1): involved in, IBA

Identifier: GO:0035630
Parent terms: is a bone mineralization; part of ossification involved in bone maturation
